microRNA: gga-miR-6558-5p
Species: Gallus gallus
Database: miRDB v6.0
Method: targets predicted by MirTarget, scored from 50 to 100; a score above 80 is most likely real

Predicted targets, score 80 to 90 (103):
ABCB7, AHI1, AKAP17A, ALDOB, ANKMY2, ANO3, ARHGAP18, ARSJ, ATF7IP, BRE, C11ORF24, C7orf25, CA7, CACNA2D2, CDC42BPA, CDK2AP1, CDKN2AIP, CERS5, CFLAR, CIMIP1, CLDND1, CORO2B, DMRT1, EPC2, ETF1,
F5, FOCAD, FOXL1, FRA10AC1, FRRS1L, GALNT1, GBGT1, GEMIN4, GID8, GPAT3, GPR155, GRK4, GUCY1A2, HECTD2, INPP4B, INVS, JMJD1C, KAT6A, KCNH5, KDM7A, KIAA0825, KLF5L, LAPTM4B, LARP6, LHX9,
LOC100859645, LOC395611, LOC428714, MAF, MCU, MEIKIN, MGAT4A, MIER1, MIER3, MLK4, MTSS1L, NEU2, NHLRC3, OXSR1, PARP16, PCF11, PDE3A, PITPNC1, PLA2G12B, PLEKHA3, PRKAR1A, RAB10, RAB33B, RBM47, RNF5,
RRAD, RXRG, SBDS, SCAF11, SEC24B, SERINC3, SH3GLB1, SH3PXD2A, SLC13A1, SLC1A2, SPG21, STAP1, STOX2, SYNJ2BP, TBX2, TGM2, TMEM263, TSPAN13, TUBE1, UBE3A, UGT1A1, ULK2, USP20, VASH1, WIPF1,
ZBTB34, ZC4H2, ZNF488

Predicted targets, score 90 to 100 (41):
- ALOX5 (arachidonate 5-lipoxygenase)
- ARID2 (AT-rich interaction domain 2)
- ASH1L (ASH1 like histone lysine methyltransferase)
- ATP11C (ATPase phospholipid transporting 11C)
- BCL7A (BAF chromatin remodeling complex subunit BCL7A)
- BEND4 (BEN domain containing 4)
- BIRC6 (baculoviral IAP repeat containing 6)
- C8orf37 (C8orf37 homolog)
- CLIC4 (chloride intracellular channel 4)
- DCBLD2 (discoidin, CUB and LCCL domain containing 2)
- DUSP27 (dual specificity phosphatase 27 (putative))
- FAM151BL (family with sequence similarity 151 member B)
- IDS (iduronate 2-sulfatase)
- IL1RAP (interleukin 1 receptor accessory protein)
- IL1RL2 (interleukin 1 receptor like 2)
- KIAA1549L (KIAA1549 like)
- LAMA1 (laminin subunit alpha 1)
- LOC121106448 (SLIT and NTRK like family member 2)
- MIPOL1 (mirror-image polydactyly 1)
- MYLIP (myosin regulatory light chain interacting protein)
- NDUFA4 (NDUFA4, mitochondrial complex associated)
- NFAT5 (nuclear factor of activated T-cells 5)
- NFIL3 (nuclear factor, interleukin 3 regulated)
- NIPAL2 (NIPA like domain containing 2)
- OSBPL2 (oxysterol binding protein like 2)
- PDE3B (phosphodiesterase 3B)
- PHF21A (PHD finger protein 21A)
- PLPPR5 (phospholipid phosphatase related 5)
- PPM1E (protein phosphatase, Mg2+/Mn2+ dependent 1E)
- PPP3CA (protein phosphatase 3, catalytic subunit, alpha isozyme)
- PRKAR2A (protein kinase cAMP-dependent type II regulatory subunit alpha)
- PRMT2IP (PRMT2 interacting protein)
- PRPF4B (pre-mRNA processing factor 4B)
- RIMS2 (regulating synaptic membrane exocytosis 2)
- SLC12A2 (solute carrier family 12 member 2)
- TGDS (TDP-glucose 4,6-dehydratase)
- THEMIS (thymocyte selection associated)
- TXLNA (taxilin alpha)
- UBL3 (ubiquitin like 3)
- WASHC4 (WASH complex subunit 4)
- WWC2 (WW and C2 domain containing 2)

Transcript models since retired from RefSeq, score 80 or more (116):
- XM_015284917
- XM_015284948
- XM_015288794
- XM_004935722
- XM_015279211
- XM_015288799
- XM_004937551
- XM_015292586
- XM_015284169
- XM_004935721
- XM_015276556
- XM_015290144
- XM_015279208
- XM_015292224
- XM_015284916
- XM_015278653
- XM_015287398
- XM_004937722
- XM_015292227
- XM_004937554
- XM_015290742
- XM_015284170
- XM_015283509
- XM_015291036
- XM_015277815
- XM_004935456
- XM_015283511
- XM_004936108
- XM_015291850
- XM_015283762
- XM_003641244
- XM_015290145
- XM_015281735
- XM_015282982
- XM_015296276
- XM_015287699
- XM_015292223
- XM_015283514
- XM_015295542
- XM_015292584
- XM_015281736
- XM_004937731
- XM_015290143
- XM_004937725
- XM_015292588
- XM_015296049
- XM_004935478
- XM_015290139
- XM_015280234
- XM_015283761
- XM_429858
- XM_015289254
- XM_015284911
- XM_004936109
- XM_015283510
- XM_015289832
- XM_015285145
- XM_015283520
- XM_015282981
- XM_004945565
- XM_003640965
- XM_015283763
- XM_015295985
- XM_015282980
- XM_015289425
- XM_015276553
- XM_015288100
- XM_015275327
- XM_015292788
- XM_015288813
- XM_015289253
- XM_015278566
- XM_015280088
- XM_015283966
- XM_015276555
- XM_015290140
- XM_015289788
- XM_015286990
- XM_015287902
- XM_004937723
- XM_015294808
- XM_015291037
- XM_416915
- XM_004935457
- XM_015280235
- XM_015283512
- XM_015277715
- XM_015286994
- XM_015278565
- XM_015274715
- XM_015296376
- XM_015279978
- XM_015279386
- XM_015279387
- XM_015279212
- XM_015285631
- XM_015290147
- XM_015283508
- XM_015277812
- XM_015290136
- XM_015292585
- XM_004941065
- XM_015283765
- XM_015283515
- XM_015296510
- XM_015288805
- XM_015284958
- XM_015284968
- XM_015281295
- XM_015285640
- XM_015277811
- XM_015288442
- XM_015286995
- XM_015286992
- XM_015280087
- XM_015277771
